# spastic quadriplegic cerebral palsy 2

Organism: Caenorhabditis elegans
Source: Alliance of Genome Resources disease annotations
Evidence codes: IEA electronic annotation

A spastic quadriplegic cerebral palsy that has material basis in deletion of the ANKRD15 gene (KANK1) inherited on the paternal allele.

Associated genes (1):
- vab-19 (ANK_REP_REGION domain-containing protein): implicated via orthology, IEA based on KANK1 (Hsa)

Identifier: DOID:0081360
Synonyms: CPSQ2; KANK1-RELATED CONDITION; KANK1- RELATED DISORDER
Parent terms: is a spastic quadriplegic cerebral palsy
